Organism: Homo sapiens
Source: Rat Genome Database disease ontology annotations
Evidence codes: EXP inferred from experiment; IAGP association of genotype and phenotype; IDA direct assay; ISO sequence orthology; ISS sequence or structural similarity

Genes annotated directly (6):
- FAS (Fas cell surface death receptor): EXP from CTD PMID:15877736; IAGP from OMIM; IAGP from ClinVar PMID:10090885; 28 more
- FASLG (Fas ligand): EXP from CTD; IAGP from OMIM; IAGP from ClinVar PMID:16627752; 7 more
- CASP10 (caspase 10): IAGP from ClinVar PMID:28492532
- CASP8 (caspase 8): EXP from CTD
- MMP9 (matrix metallopeptidase 9): disease progression, ISO PMID:21376533
- NRAS (NRAS proto-oncogene, GTPase): EXP from CTD PMID:17517660

Further genes annotated to more specific terms (3):
- CTLA4 (cytotoxic T-lymphocyte associated protein 4)
- KRAS (KRas proto-oncogene, GTPase)
- PRKCD (protein kinase C delta)

Disease: autoimmune lymphoproliferative syndrome
A hypersensitivity reaction type IV disease that is an inherited disorder in which the body cannot properly regulate the number of immune system cells (lymphocytes). It is characterized by the production of an abnormally large number of lymphocytes. Accumulation of excess lymphocytes results in enlargement of the lymph nodes, the liver, and the spleen.
Identifier: DOID:6688
Synonyms: ALPS; autoimmune lymphoproliferative syndromes; Canale-Smith syndrome
Parent terms: is a lymphoproliferative syndrome; is a hypersensitivity reaction type IV disease; is a autoimmune disease
Child terms with annotated genes: autoimmune lymphoproliferative syndrome type 2A (1); autoimmune lymphoproliferative syndrome type 2B (1); autoimmune lymphoproliferative syndrome type 4 (2); autoimmune lymphoproliferative syndrome type 3 (1); Autoimmune Lymphoproliferative Syndrome, Type IB (1); Autoimmune Lymphoproliferative Syndrome, Type IA (1); Autoimmune Lymphoproliferative Syndrome, Type V (1)
